Organism: Homo sapiens
Source: GenCC gene-disease validity submissions

Genes (1):
- TMEM222 (transmembrane protein 222): strong (autosomal recessive, Labcorp Genetics (formerly Invitae)) PMID:27457812 PMID:33824500; strong (autosomal recessive, PanelApp Australia) PMID:33824500; strong (autosomal recessive, G2P) PMID:33824500; definitive (autosomal recessive, LiferaOmics) PMID:33824500

Disease: neurodevelopmental disorder with motor and speech delay and behavioral abnormalities
Identifier: MONDO:0859176
